Organism: Sus scrofa
Source: Gene Ontology annotations
Aspect: biological process
Evidence codes: IEA electronic annotation

Genes annotated directly: involved in, IEA (6):
A0A5G2QRP7, BNIP3, IRGQ, RETREG1, RETREG2, RETREG3

GO term: substrate localization to autophagosome
The localization process by which an autophagic substrate is delivered to a forming autophagosome.
Identifier: GO:0061753
Synonyms: substrate sequestration to autophagosome; substrate sequestration to phagophore
Parent terms: is a establishment of localization in cell; part of autophagosome assembly
